# Multifocal fibrosclerosis

Organism: Homo sapiens
Source: Enrichr library Rare Diseases AutoRIF Gene Lists
Set type: genes associated with a disease
Resource: https://amp.pharm.mssm.edu/geneshot/

Genes (11):
AIP, ALB, C3, CD4, CRP, ECD, GCA, HLA-B, HP, MFF, POSTN
